Organism: Homo sapiens
Source: Harmonizome dataset TargetScan Predicted Conserved microRNA Targets
Set type: microRNA
Association: target gene-microRNA associations predicted using conserved miRNA seed sequences
Measurement: association by computational motif search

Genes (134):
- ZNF233 (zinc finger protein 233)
- OXSR1 (oxidative stress responsive kinase 1)
- PCMT1 (protein-L-isoaspartate (D-aspartate) O-methyltransferase)
- RHOG (ras homolog family member G)
- SLC16A2 (solute carrier family 16 member 2)
- ZNF704 (zinc finger protein 704)
- SPOCK2 (SPARC (osteonectin), cwcv and kazal like domains proteoglycan 2)
- ATAD1 (ATPase family AAA domain containing 1)
- FCGR2A (Fc gamma receptor IIa)
- BCOR (BCL6 corepressor)
- ANK3 (ankyrin 3)
- TIPARP (TCDD inducible poly(ADP-ribose) polymerase)
- CALM1 (calmodulin 1)
- FCGR2B (Fc gamma receptor IIb)
- DAZL (deleted in azoospermia like)
- KREMEN1 (kringle containing transmembrane protein 1)
- RAB6B (RAB6B, member RAS oncogene family)
- RAD23B (RAD23 nucleotide excision repair protein B)
- HUNK (hormonally up-regulated Neu-associated kinase)
- PTPRB (protein tyrosine phosphatase receptor type B)
- MNT (MAX network transcriptional repressor)
- CAMTA1 (calmodulin binding transcription activator 1)
- CHD5 (chromodomain helicase DNA binding protein 5)
- CKAP2 (cytoskeleton associated protein 2)
- COG5 (component of oligomeric golgi complex 5)
- UBE2QL1 (ubiquitin conjugating enzyme E2 QL1)
- PLEKHS1 (pleckstrin homology domain containing S1)
- PLOD1 (procollagen-lysine,2-oxoglutarate 5-dioxygenase 1)
- MFAP3 (microfibril associated protein 3)
- MEIS2 (Meis homeobox 2)
- SV2A (synaptic vesicle glycoprotein 2A)
- TUBAL3 (tubulin alpha like 3)
- UNC13A (unc-13 homolog A)
- CCDC80 (coiled-coil domain containing 80)
- PGAP4 (post-GPI attachment to proteins GalNAc transferase 4)
- PAIP2 (poly(A) binding protein interacting protein 2)
- WTAP (WT1 associated protein)
- VSNL1 (visinin like 1)
- BRWD3 (bromodomain and WD repeat domain containing 3)
- EGFLAM (EGF like, fibronectin type III and laminin G domains)
- OSBPL3 (oxysterol binding protein like 3)
- ERCC6L2 (ERCC excision repair 6 like 2)
- UGGT1 (UDP-glucose glycoprotein glucosyltransferase 1)
- ZBTB34 (zinc finger and BTB domain containing 34)
- HNF1B (HNF1 homeobox B)
- MEIS1 (Meis homeobox 1)
- LDLRAP1 (low density lipoprotein receptor adaptor protein 1)
- ARHGAP27 (Rho GTPase activating protein 27)
- PDE6D (phosphodiesterase 6D)
- FGF11 (fibroblast growth factor 11)
- CPEB2 (cytoplasmic polyadenylation element binding protein 2)
- PTPRD (protein tyrosine phosphatase receptor type D)
- ZBTB20 (zinc finger and BTB domain containing 20)
- ARL4C (ARF like GTPase 4C)
- TCF4 (transcription factor 4)
- WAC (WW domain containing adaptor with coiled-coil)
- NR3C1 (nuclear receptor subfamily 3 group C member 1)
- CAPN6 (calpain 6)
- BEST1 (bestrophin 1)
- RECK (reversion inducing cysteine rich protein with kazal motifs)
- POU2F1 (POU class 2 homeobox 1)
- ERBB2 (erb-b2 receptor tyrosine kinase 2)
- SAR1A (secretion associated Ras related GTPase 1A)
- ELAVL1 (ELAV like RNA binding protein 1)
- KCTD16 (potassium channel tetramerization domain containing 16)
- LHX1 (LIM homeobox 1)
- SERPINB9 (serpin family B member 9)
- ROBO2 (roundabout guidance receptor 2)
- RBM12 (RNA binding motif protein 12)
- PTPRT (protein tyrosine phosphatase receptor type T)
- TEAD3 (TEA domain transcription factor 3)
- ZEB2 (zinc finger E-box binding homeobox 2)
- GRID1 (glutamate ionotropic receptor delta type subunit 1)
- FBXL20 (F-box and leucine rich repeat protein 20)
- LIMD1 (LIM domain containing 1)
- CTBP1 (C-terminal binding protein 1)
- TKTL1 (transketolase like 1)
- NEUROG2 (neurogenin 2)
- CTNND2 (catenin delta 2)
- NF1 (neurofibromin 1)
- DESI1 (desumoylating isopeptidase 1)
- MGMT (O-6-methylguanine-DNA methyltransferase)
- MAT2A (methionine adenosyltransferase 2A)
- EEA1 (early endosome antigen 1)
- SPTB (spectrin beta, erythrocytic)
- HIF1AN (hypoxia inducible factor 1 subunit alpha inhibitor)
- CHMP7 (charged multivesicular body protein 7)
- PAPPA (pappalysin 1)
- GPRC5B (G protein-coupled receptor class C group 5 member B)
- TANC2 (tetratricopeptide repeat, ankyrin repeat and coiled-coil containing 2)
- TFE3 (transcription factor binding to IGHM enhancer 3)
- FUT9 (fucosyltransferase 9)
- ADAMTS5 (ADAM metallopeptidase with thrombospondin type 1 motif 5)
- ADIPOR2 (adiponectin receptor 2)
- GRIK3 (glutamate ionotropic receptor kainate type subunit 3)
- SLC11A2 (solute carrier family 11 member 2)
- DEDD2 (death effector domain containing 2)
- PRIMA1 (proline rich membrane anchor 1)
- SSR1 (signal sequence receptor subunit 1)
- ATG14 (autophagy related 14)
- UBE2O (ubiquitin conjugating enzyme E2 O)
- ABCG4 (ATP binding cassette subfamily G member 4)
- RREB1 (ras responsive element binding protein 1)
- TMEM151B (transmembrane protein 151B)
- TET3 (tet methylcytosine dioxygenase 3)
- PFKFB4 (6-phosphofructo-2-kinase/fructose-2,6-biphosphatase 4)
- DHDDS (dehydrodolichyl diphosphate synthase subunit)
- IPO5 (importin 5)
- KLLN (killin, p53 regulated DNA replication inhibitor)
- SNTB2 (syntrophin beta 2)
- TMEM184B (transmembrane protein 184B)
- GDF11 (growth differentiation factor 11)
- NFAT5 (nuclear factor of activated T cells 5)
- SLC38A12 (solute carrier family 38 member 12)
- STRN (striatin)
- SAMD4A (sterile alpha motif domain containing 4A)
- YAF2 (YY1 associated factor 2)
- CISD3 (CDGSH iron sulfur domain 3)
- CTDSPL (CTD small phosphatase like)
- GRIN3A (glutamate ionotropic receptor NMDA type subunit 3A)
- UBTF (upstream binding transcription factor)
- SHB (SH2 domain containing adaptor protein B)
- FMNL3 (formin like 3)
- GATC (glutamyl-tRNA amidotransferase subunit C)
- ZNF609 (zinc finger protein 609)
- CREB5 (cAMP responsive element binding protein 5)
- MARCHF3 (membrane associated ring-CH-type finger 3)
- FLRT2 (fibronectin leucine rich transmembrane protein 2)
- TENM1 (teneurin transmembrane protein 1)
- CPM (carboxypeptidase M)
- TFCP2L1 (transcription factor CP2 like 1)
- RAB3B (RAB3B, member RAS oncogene family)
- FNBP1 (formin binding protein 1)
- TNRC6C (trinucleotide repeat containing adaptor 6C)

Gene list: hsa-miR-3911
Link: http://www.targetscan.org/cgi-bin/targetscan/vert_70/targetscan.cgi?mirg=hsa-miR-3911
